Set: Cowpox virus VHR1 or CPXV025 protein (gene: VHR1)
Species: Homo sapiens
Database: Enrichr library Virus-Host PPI P-HIPSTer 2020
Set type: human proteins that interact, or are predicted to interact, with a virus or viral protein
Resource: http://phipster.org/

Genes (328):
CTTNBP2, ANKRD20A3P, CAMTA2, A8MQB9, ANKRD10, CDK6, ANKLE2, ASB15, ASPG, NFKBIE, CDKN2A, A6NKZ8, SHANK1, ANKRD29, NFKBIA, TRPV2, PLA2G6, ANKRD7, Q5T2P9, PSKH1, TEX14, CLIP4, TRPA1, ANKRD53, KIDINS220,
IBTK, ANKRD20A5P, NOTCH1, PPP1R16B, TUBA3E, ANK3, PPP1R12C, ANKRD45, TRPC4, AGAP1, OTC, PLEC, ASB12, ANKK1, ANKRD36, ACBD6, NFKBIL1, RIPK4, PRKG2, AGAP4, ANKRD46, CASP9, ABTB2, NOTCH3, ASB18,
ANKS3, ANKRD31, ANKMY1, ANKRD33B, EHMT2, ERBB3, ANKS1A, ASB2, ANKRD30BL, GLS, ANKRD40, PSMD10, ANKRD42, TRPV3, GIT1, ERBB2, ANKS4B, CASP10, AGAP2, MPHOSPH8, TP53BP2, CASKIN1, CASP3, ANKRD22, TANC2,
BCORL1, ANKIB1, OSBPL1A, MIB1, ANKRD63, POTED, FEM1C, POTEB, TONSL, ANKRD6, TNKS2, USH1G, ESPNL, CCDC144BP, ANKRD36B, PRICKLE2, ANKRD66, ASAP1, IRAK2, POTEI, CASP14, GLS2, ASB7, FEM1A, ANKRD9,
REL, ANKRD2, MYO16, ANKRD20A1, NUDT12, ASB9, HACE1, TUBA1A, ASZ1, ANKRD34C, ANKRD62, TRPV5, EHMT1, POTEC, MAST3, NLK, ZDHHC17, ANKLE1, TRPV4, ADAP1, ASAP2, LRRK1, TRPV6, BARD1, RAI14,
KANK4, TRANK1, MAPK7, ANKRD52, ANKRD27, TNKS, NFKBIB, ANKZF1, PPP1R12B, POTEJ, KANK3, POTEF, NFKBID, AGAP5, ANKRD18B, ETS2, OSTF1, FEM1B, TUBA4A, POTEA, RBPJ, ANKRD34B, Q5SRD3, FANK1, PPP1R13B,
ANKS1B, CCDC144A, ANKRD50, MAPK1, ABTB1, TUBA1B, DAPK1, ARAP3, CDK1, CASP5, ABTB3, TUBB8, ANKEF1, SOWAHA, ANKRD19P, ASB4, RELA, CLPB, MTPN, KANK1, CASP8, ANKDD1A, TUBB4B, NOTCH4, CAMTA1,
TRPV1, ANKRD20A4P, UACA, ANKRD35, ANKRD13C, CDKN2B, ACAP3, GABPB1, ANKRD20A8P, ANKRD44, TANC1, ANKRD20A2P, LIMD1, MAPK3, ARAP2, ANKRD37, ANKRD18A, GRK5, CASP4, MIB2, ACAP2, CLIP3, GATA6, ASAP3, KRIT1,
DGKI, ANKRD30A, PIK3AP1, CASP2, SOWAHB, ANKRD60, ANKRD12, ASB14, ASB8, LHX8, HECTD1, ANKRD49, ANK1, ANKRD61, ASB10, ANKRD54, BCOR, ERBB4, SNCAIP, DGKZ, ANKRD11, CDKN2C, ILK, ANKRD28, ANKRD1,
POTEE, RELB, POTEG, SLF1, ANKRD34A, CCDC144CP, TUBB1, ASB5, ASB6, AGAP7P, ANKRD17, ASB1, ZDHHC13, GIT2, TUBA8, GSK3A, ANKAR, PPP1R27, MAPK15, PRICKLE1, DYRK1A, NOTCH2, MAPK10, LRRK2, ASB13,
NFKB1, ANKRD13B, ASB16, ESPN, ASB3, SOWAHC, RFXANK, CDC42BPG, TRPC6, PPP1R16A, ANKRA2, BANK1, ANKRD24, ANKRD55, ETV4, AGAP3, GPANK1, TUBB4A, POTEB2, ANK2, ANKRD26, PRKCQ, TUBA3C, ARAP1, SHANK3,
GABPA, ISL1, ANKRD16, AGAP11, PPP1R13L, A8MYG8, ANKRD13A, ANKRD65, PLK2, ASB11, ANKS6, CASP1, BCL3, INVS, ANKRD36C, GABPB2, ERF, LIMS2, ANKRD26P1, ANKRD33, RNASEL, TUBB2A, CASP12, ANKHD1, TRPC7,
TUBA4B, TUBB2B, CASP7, CASKIN2, PPP1R12A, TUBA1C, SMAP2, CDKN2D, DZANK1, TRPC1, SOWAHD, ACAP1, ANKMY2, TUBB6, ANKRD30B, POTEM, NFKBIZ, ANKRD39, PLK1, KANK2, NFKB2, HIPK4, ANKDD1B, TNNI3K, ANKRD23,
ANKFY1, POTEH, TRPC5
